Gene list: regulation of muscle tissue development
Species: Homo sapiens
Database: Harmonizome dataset GO Biological Process Annotations 2015
Description: Any process that modulates the frequency, rate or extent of muscle tissue development. (Gene Ontology, GO_1901861)
Link: http://amigo.geneontology.org/amigo/term/GO:1901861
Set type: biological process

Genes (95):
CAV3 UQCC2 FGFR1 BMAL1 MEF2C GJA1 TCF7L2 NKX2-5 MEGF10 FGF8 TBX1 NOTCH1 FGF20 COL14A1 ADRB1 LUC7L PRICKLE1 SOX17 HEY2 NRG1 GATA4 CCNB1 BMP2 NR1D2 MYOD1
BMP4 SIRT2 NOG TBX20 JPH2 MYOCD MYF5 FGF3 MRTFB TBX2 GREM1 SOX15 PPARGC1A SIX4 TBX5 ERBB4 WNT3A CYP26B1 SAV1 S100B HDAC5 HDAC4 TWIST1 HDAC2 SHH
MSTN CDON BCL2 BMP10 DDX5 GSK3A SIX1 LEF1 RPS6KB1 RBPJ PI16 TGFBR2 AKAP6 DDX17 ACVR1 WNT2 KLHL41 HDAC9 GATA6 FGFR2 FGF2 MYOG WNT10B MYF6 TSC22D3
USP19 CENPF MTPN RBP4 FGF9 YBX3 GPC1 HMGCR TGFB1 CDK1 BDNF SMAD3 LRP6 NRAS FBXO22 EFNB2 TP73 DKK1 SHOX2 USP2
